Relations of Homo sapiens TTLL7 in MSigDB transcription factor motif sets, through Pathway Commons

TTLL7 has its expression controlled by ESRRA; JUN; MAFG; NFE2; NFE2L1; REPIN1; SF1.